AXIN missense mutants destabilize the destruction complex
Homo sapiens, Harmonizome dataset Reactome Pathways 2024

Link: https://reactome.org/PathwayBrowser/#/R-HSA-5467340
Set type: pathway
Association: protein-pathway associations from curated pathways
Measurement: association by literature curation

Genes (14):
AMER1, APC, AXIN1, CSNK1A1, GSK3B, PPP2CA, PPP2CB, PPP2R1A, PPP2R1B, PPP2R5A, PPP2R5B, PPP2R5C, PPP2R5D, PPP2R5E
